voltage-gated monoatomic cation channel activity
Mus musculus, Gene Ontology annotations

Enables the transmembrane transfer of a cation by a voltage-gated channel. A cation is a positively charged ion. A voltage-gated channel is a channel whose open state is dependent on the voltage across the membrane in which it is embedded.

Identifier: GO:0022843
Parent terms: is a voltage-gated monoatomic ion channel activity; is a monoatomic cation channel activity
Child terms with annotated genes: voltage-gated calcium channel activity (43); voltage-gated potassium channel activity (97); voltage-gated proton channel activity (1)
Aspect: molecular function
Evidence codes: IEA electronic annotation; ISO sequence orthology; ISS sequence or structural similarity

Genes annotated directly (7):
- Tmem109 (transmembrane protein 109): enables, ISS (has input potassium(1+); has input calcium(2+))
- Tmem43 (transmembrane protein 43): enables, ISO (part of metal ion transport); IEA
- Kcnq2 (potassium voltage-gated channel, subfamily Q, member 2): enables, ISS; ISO
- Pkd2 (polycystin 2, transient receptor potential cation channel): enables, IEA; ISO
- Hcn1 (hyperpolarization activated cyclic nucleotide gated potassium channel 1): enables, ISS; IEA; ISO
- Grin2d (glutamate receptor, ionotropic, NMDA2D (epsilon 4)): enables, ISO; IEA
- Kcnq3 (potassium voltage-gated channel, subfamily Q, member 3): enables, ISS; IEA; ISO

Genes annotated directly: enables, ISO (4):
- Hvcn1 (hydrogen voltage-gated channel 1)
- Grin1 (glutamate receptor, ionotropic, NMDA1 (zeta 1))
- Cacna1e (calcium channel, voltage-dependent, R type, alpha 1E subunit)
- Grin2a (glutamate receptor, ionotropic, NMDA2A (epsilon 1))

Complexes and other annotated entities (3):
- NMDA receptor complex, GluN1-GluN2C: enables, ISS
- NMDA receptor complex, GluN1-GluN2B: enables, ISS
- NMDA receptor complex, GluN1-GluN2A-GluN2B: enables, ISS

Further genes annotated to more specific terms (133):
- Lrrc52 (leucine rich repeat containing 52)
- Kcnk4 (potassium channel, subfamily K, member 4)
- Kcnh5 (potassium voltage-gated channel, subfamily H (eag-related), member 5)
- Rimbp2 (RIMS binding protein 2)
- Kcnk9 (potassium channel, subfamily K, member 9)
- Kcnh6 (potassium voltage-gated channel, subfamily H (eag-related), member 6)
- Catsper3 (cation channel, sperm associated 3)
- Kcnf1 (potassium voltage-gated channel, subfamily F, member 1)
- Kcnab2 (potassium voltage-gated channel, shaker-related subfamily, beta member 2)
- Kcnk7 (potassium channel, subfamily K, member 7)
- Kcns1 (K+ voltage-gated channel, subfamily S, 1)
- Kcnt1 (potassium channel, subfamily T, member 1)
- Kcnn2 (potassium intermediate/small conductance calcium-activated channel, subfamily N, member 2)
- Cacna1s (calcium channel, voltage-dependent, L type, alpha 1S subunit)
- Cacng7 (calcium channel, voltage-dependent, gamma subunit 7)
- Cacna1b (calcium channel, voltage-dependent, N type, alpha 1B subunit)
- Kcnh8 (potassium voltage-gated channel, subfamily H (eag-related), member 8)
- Kcne5 (potassium voltage-gated channel subfamily E regulatory subunit 5)
- Kcnc3 (potassium voltage gated channel, Shaw-related subfamily, member 3)
- Cacna2d1 (calcium channel, voltage-dependent, alpha2/delta subunit 1)
- Kcnj14 (potassium inwardly-rectifying channel, subfamily J, member 14)
- Tspoap1 (TSPO associated protein 1)
- Oprm1 (opioid receptor, mu 1)
- Hcn3 (hyperpolarization-activated, cyclic nucleotide-gated K+ 3)
- Kcnk3 (potassium channel, subfamily K, member 3)
- Kcnj11 (potassium inwardly rectifying channel, subfamily J, member 11)
- Kcnj6 (potassium inwardly-rectifying channel, subfamily J, member 6)
- Kcnk2 (potassium channel, subfamily K, member 2)
- Kcnh1 (potassium voltage-gated channel, subfamily H (eag-related), member 1)
- Kcnn3 (potassium intermediate/small conductance calcium-activated channel, subfamily N, member 3)
- Ryr1 (ryanodine receptor 1, skeletal muscle)
- Kcnq4 (potassium voltage-gated channel, subfamily Q, member 4)
- Cacna1d (calcium channel, voltage-dependent, L type, alpha 1D subunit)
- Kcnd1 (potassium voltage-gated channel, Shal-related family, member 1)
- Cacng3 (calcium channel, voltage-dependent, gamma subunit 3)
- Kcnab3 (potassium voltage-gated channel, shaker-related subfamily, beta member 3)
- Kcnk13 (potassium channel, subfamily K, member 13)
- Cacnb4 (calcium channel, voltage-dependent, beta 4 subunit)
- Cacna1h (calcium channel, voltage-dependent, T type, alpha 1H subunit)
- Kcnh2 (potassium voltage-gated channel, subfamily H (eag-related), member 2)
- Cacnb3 (calcium channel, voltage-dependent, beta 3 subunit)
- Cacna1i (calcium channel, voltage-dependent, alpha 1I subunit)
- Cacna2d4 (calcium channel, voltage-dependent, alpha 2/delta subunit 4)
- Kcnj15 (potassium inwardly-rectifying channel, subfamily J, member 15)
- Kcnb1 (potassium voltage gated channel, Shab-related subfamily, member 1)
- Kcna7 (potassium voltage-gated channel, shaker-related subfamily, member 7)
- Kcnk16 (potassium channel, subfamily K, member 16)
- Kcne3 (potassium voltage-gated channel, Isk-related subfamily, gene 3)
- Kcnn4 (potassium intermediate/small conductance calcium-activated channel, subfamily N, member 4)
- Kcnc1 (potassium voltage gated channel, Shaw-related subfamily, member 1)
- Cacng1 (calcium channel, voltage-dependent, gamma subunit 1)
- Lrrc55 (leucine rich repeat containing 55)
- Catsper1 (cation channel, sperm associated 1)
- Kcnab1 (potassium voltage-gated channel, shaker-related subfamily, beta member 1)
- Kcnh3 (potassium voltage-gated channel, subfamily H (eag-related), member 3)
- Cacng4 (calcium channel, voltage-dependent, gamma subunit 4)
- Kcnj3 (potassium inwardly-rectifying channel, subfamily J, member 3)
- Kcng4 (potassium voltage-gated channel, subfamily G, member 4)
- Cacng8 (calcium channel, voltage-dependent, gamma subunit 8)
- Cacnb1 (calcium channel, voltage-dependent, beta 1 subunit)
- Kcnv1 (potassium channel, subfamily V, member 1)
- Kcng1 (potassium voltage-gated channel, subfamily G, member 1)
- Kcng2 (potassium voltage-gated channel, subfamily G, member 2)
- Kcnk18 (potassium channel, subfamily K, member 18)
- Kcnk1 (potassium channel, subfamily K, member 1)
- Catsper4 (cation channel, sperm associated 4)
- Kcna5 (potassium voltage-gated channel, shaker-related subfamily, member 5)
- Kcne4 (potassium voltage-gated channel, Isk-related subfamily, gene 4)
- Cnga2 (cyclic nucleotide gated channel alpha 2)
- Cacna1c (calcium channel, voltage-dependent, L type, alpha 1C subunit)
- Cacna1f (calcium channel, voltage-dependent, alpha 1F subunit)
- Kcnma1 (potassium large conductance calcium-activated channel, subfamily M, alpha member 1)
- Kcna4 (potassium voltage-gated channel, shaker-related subfamily, member 4)
- Hcn2 (hyperpolarization-activated, cyclic nucleotide-gated K+ 2)
- Tpcn2 (two pore segment channel 2)
- Htr1b (5-hydroxytryptamine (serotonin) receptor 1B)
- Kcnj16 (potassium inwardly-rectifying channel, subfamily J, member 16)
- Kcna3 (potassium voltage-gated channel, shaker-related subfamily, member 3)
- Kcna1 (potassium voltage-gated channel, shaker-related subfamily, member 1)
- Cacnb2 (calcium channel, voltage-dependent, beta 2 subunit)
- Kcnh4 (potassium voltage-gated channel, subfamily H (eag-related), member 4)
- Kcnk5 (potassium channel, subfamily K, member 5)
- Kcnj8 (potassium inwardly-rectifying channel, subfamily J, member 8)
- Kcnj10 (potassium inwardly-rectifying channel, subfamily J, member 10)
- Kcnj13 (potassium inwardly-rectifying channel, subfamily J, member 13)
- Kcna6 (potassium voltage-gated channel, shaker-related, subfamily, member 6)
- Kcna10 (potassium voltage-gated channel, shaker-related subfamily, member 10)
- Kcnc2 (potassium voltage gated channel, Shaw-related subfamily, member 2)
- Cacna1g (calcium channel, voltage-dependent, T type, alpha 1G subunit)
- Cachd1 (cache domain containing 1)
- Tmc1 (transmembrane channel-like gene family 1)
- Catsper2 (cation channel, sperm associated 2)
- Kcnj2 (potassium inwardly-rectifying channel, subfamily J, member 2)
- Kcnj5 (potassium inwardly-rectifying channel, subfamily J, member 5)
- Kcna2 (potassium voltage-gated channel, shaker-related subfamily, member 2)
- Lrrc38 (leucine rich repeat containing 38)
- Kcnk10 (potassium channel, subfamily K, member 10)
- Kcnn1 (potassium intermediate/small conductance calcium-activated channel, subfamily N, member 1)
- Lrrc26 (leucine rich repeat containing 26)
- Cacna2d2 (calcium channel, voltage-dependent, alpha 2/delta subunit 2)
- Kcnj4 (potassium inwardly-rectifying channel, subfamily J, member 4)
- Kcng3 (potassium voltage-gated channel, subfamily G, member 3)
- Hcn4 (hyperpolarization-activated, cyclic nucleotide-gated K+ 4)
- Kcnh7 (potassium voltage-gated channel, subfamily H (eag-related), member 7)
- Kcnip2 (Kv channel-interacting protein 2)
- Scn2b (sodium channel, voltage-gated, type II, beta)
- Cacna2d3 (calcium channel, voltage-dependent, alpha2/delta subunit 3)
- Abcc9 (ATP-binding cassette, sub-family C member 9)
- Grm7 (glutamate receptor, metabotropic 7)
- Cacng5 (calcium channel, voltage-dependent, gamma subunit 5)
- Kcnd3 (potassium voltage-gated channel, Shal-related family, member 3)
- Kcnt2 (potassium channel, subfamily T, member 2)
- Kcnq1 (potassium voltage-gated channel, subfamily Q, member 1)
- Kcnj9 (potassium inwardly-rectifying channel, subfamily J, member 9)
- Kcnd2 (potassium voltage-gated channel, Shal-related family, member 2)
- Ncs1 (neuronal calcium sensor 1)
- Kcnq5 (potassium voltage-gated channel, subfamily Q, member 5)
- Kcne2 (potassium voltage-gated channel, Isk-related subfamily, gene 2)
- Snap25 (synaptosomal-associated protein 25)
- Kcns2 (K+ voltage-gated channel, subfamily S, 2)
- Kcnj1 (potassium inwardly-rectifying channel, subfamily J, member 1)
- Tmc2 (transmembrane channel-like gene family 2)
- Kcnk6 (potassium inwardly-rectifying channel, subfamily K, member 6)
- Kcns3 (potassium voltage-gated channel, delayed-rectifier, subfamily S, member 3)
- Kcnv2 (potassium channel, subfamily V, member 2)
- Calhm1 (calcium homeostasis modulator 1)
- Trpa1 (transient receptor potential cation channel, subfamily A, member 1)
- Cacna1a (calcium channel, voltage-dependent, P/Q type, alpha 1A subunit)
- Kcne1 (potassium voltage-gated channel, Isk-related subfamily, member 1)
- Cacng2 (calcium channel, voltage-dependent, gamma subunit 2)
- Kcnb2 (potassium voltage gated channel, Shab-related subfamily, member 2)
- Kcnj12 (potassium inwardly-rectifying channel, subfamily J, member 12)
- Kcnc4 (potassium voltage gated channel, Shaw-related subfamily, member 4)
